PMC2825767__F3
Homo sapiens, Harmonizome dataset PFOCR Pathway Figure Associations 2024

Hepatic cholesterol biosynthesis pathway gene expression is globally overexpressed in the Chga knockout mouse (Pathway Figure Optical Character Recognition, )

Study: PMC2825767
Link: https://pfocr.wikipathways.org/figures/PMC2825767__F3.html
Set type: pathway
Association: protein-pathway associations extracted from figures in published literature
Measurement: association by literature curation

Genes (13):
CYP51A1, NSDHL, DHCR7, CHGA, HMGCR, PMVK, FDPS, LSS, MVD, SQLE, FDFT1, MVK, SC5D
